Organism: Mus musculus
Source: Mouse Genome Informatics, Mammalian Phenotype annotations of single-gene genotypes

Genes whose perturbation gives this phenotype (2):
- Sall4 (spalt like transcription factor 4): Sall4<tm1Yam>/Sall4<+> PMID:19476507
- Sp8 (trans-acting transcription factor 8): Sp8<tm1Smb>/Sp8<tm1Smb> PMID:23358455

Further genes annotated to more specific terms (27):
Chtop Crim1 Dact1 Dh Efnb2 Gdf11 Gli3 Gt(ROSA)26Sor Hk Hoxd12 Hoxd13 Ift172 Ltap1 Nog Pcsk5 Plg Rad23b Ripk4 Sall1 Sestd1 Sfn Shh srn T Tmem132a
Trp63 Wnt5a

Phenotype: abnormal anal canal morphology
any structural anomaly in the terminal portion of the alimentary canal, which begins at the anorectal junction, where the rectal ampulla abruptly narrows as the alimentary canal pierces the pelvic diaphragm (levator ani), and ends at the anal verge, when the anoderm that lines the lower anal canal changes to hairy perianal skin; surrounded by the internal and external anal sphincters
Identifier: MP:0009053
Synonyms: abnormal canalis analis
Parent terms: is a abnormal digestive system morphology
Child terms with annotated genes: anal atresia (17); abnormal anus morphology (14); anal stenosis (1); abnormal internal anal sphincter morphology (2); anovaginal fistula (1)
